Curated Gene Ontology annotations of one organism
Evidence codes: EXP inferred from experiment; IDA direct assay; IMP mutant phenotype; ISS sequence or structural similarity; ND no data

4-vinylphenol methyltransferase activity (molecular function, GO:0160304)
- 4VPMT1 (4-vinylphenol methyltransferase 1): enables, IDA PMID:40562929
- 4VPMT2 (4-vinylphenol methyltransferase 2): enables, IDA PMID:40562929

GTPase activity (molecular function, GO:0003924)
- ARF1 (ADP-ribosylation factor 1): enables, ISS

L-phenylalanine N-monooxygenase activity (molecular function, GO:0102684)
- CYP305M2 (Cytochrome P450 305M2): enables, IMP PMID:30746481

coreceptor activity (molecular function, GO:0015026)
- Orco (Odorant receptor coreceptor): enables, IMP PMID:27744049

cytochrome-c oxidase activity (molecular function, GO:0004129)
- COII (Cytochrome c oxidase subunit 2): enables, ISS
- COIII (Cytochrome c oxidase subunit 3): enables, ISS
- COI (Cytochrome c oxidase subunit 1): enables, ISS

endopeptidase activity (molecular function, GO:0004175)
- Q8IS64 (Endothelin-converting enzyme homolog): enables, ISS

molecular_function (molecular function, GO:0003674)
- P83428 (Locustin): enables, ND

neuropeptide hormone activity (molecular function, GO:0005184)
- P83382 (Periviscerokinin-1): enables, IDA PMID:11897380

pheromone receptor activity (molecular function, GO:0016503)
- Or70a (Odorant receptor 70a): enables, IDA PMID:37141362
- Or35 (4-vinylanisole receptor): enables, IDA PMID:32788724; enables, IMP PMID:37669362; enables, IMP PMID:35258453

zinc ion binding (molecular function, GO:0008270)
- Q8IS64: enables, ISS

4-vinylanisole biosynthetic process (biological process, GO:0160305)
- 4VPMT1: involved in, IDA PMID:40562929
- 4VPMT2: involved in, IDA PMID:40562929

defense response to protozoan (biological process, GO:0042832)
- Q25313 (Putative defense protein): involved in, ISS

detection of chemical stimulus involved in sensory perception of smell (biological process, GO:0050911)
- Orco: involved in, IMP PMID:32788724
- Or35: involved in, IDA PMID:32788724

female sex differentiation (biological process, GO:0046660)
- Or35: involved in, IMP PMID:35258453

neuropeptide signaling pathway (biological process, GO:0007218)
- P83382: involved in, IDA PMID:11897380

pheromone biosynthetic process (biological process, GO:0042811)
- CYP305M2: involved in, IMP PMID:30746481; involved in, IMP PMID:37141362

positive regulation of juvenile hormone biosynthetic process (biological process, GO:0045969)
- Or35: involved in, IMP PMID:35258453

response to pheromone (biological process, GO:0019236)
- Orco: involved in, IMP PMID:27744049

sensory perception of smell (biological process, GO:0007608)
- Orco: involved in, IMP PMID:27744049

social behavior (biological process, GO:0035176)
- Or70a: involved in, IDA PMID:37141362
- CYP305M2: involved in, IMP PMID:37141362
- Or35: involved in, IMP PMID:37669362

swarm social behavior (biological process, GO:0160306)
- 4VPMT1: involved in, IDA PMID:40562929
- Orco: involved in, IDA PMID:32788724
- Or35: involved in, IDA PMID:32788724
- 4VPMT2: involved in, IDA PMID:40562929

Golgi membrane (cellular component, GO:0000139)
- ARF1: located in, ISS

extracellular region (cellular component, GO:0005576)
- P84306 (SchistoFLRFamide): located in, EXP PMID:7687352
- P86444 (Short neuropeptide F): located in, ISS
- P83382: located in, IDA PMID:11897380
- Q25313: located in, ISS

mitochondrial inner membrane (cellular component, GO:0005743)
- COII: located in, ISS
- COIII: located in, ISS
- COI: located in, ISS
- MT-CYB (Cytochrome b): located in, ISS

plasma membrane (cellular component, GO:0005886)
- Q8IS64: located in, ISS
- Orco: located in, ISS

Organism: Locusta migratoria
